Patchy atrophy of the retinal pigment epithelium
Homo sapiens, Human Phenotype Ontology gene annotations

A nonspecific term denoting wasting, especially as a result of degeneration, of the retinal pigment epithelium (RPE) that occurs in small, isolated areas.

Identifier: HP:0007791
Parent terms: is a Retinal pigment epithelial atrophy

Genes with this phenotype in their diseases (4):
- C1QTNF5 (C1q and TNF related 5): Late-onset retinal degeneration (ORPHA:67042, frequent)
- NRL (neural retina leucine zipper): enhanced S-cone syndrome 2 (OMIM:621371, 1/1)
- RDH11 (retinol dehydrogenase 11): Retinitis pigmentosa-juvenile cataract-short stature-intellectual disability syndrome (ORPHA:436245, frequent)
- ZNF408 (zinc finger protein 408): exudative vitreoretinopathy 6 (OMIM:616468, 1/6)
